# NEK5 (NIMA related kinase 5)

Organism: Homo sapiens
Source: KEA3, BioGRID 2021 library
Content: binding partners from BioGRID

Interacting proteins (2):
NEK1, CSK
